Organism: Mus musculus
Source: Gene Ontology annotations
Aspect: molecular function
Evidence codes: IBA biological aspect of ancestor; IDA direct assay; IEA electronic annotation; IPI physical interaction; ISO sequence orthology; ISS sequence or structural similarity

Genes annotated directly (7):
- Brd4 (bromodomain containing 4): enables, IPI with Polr2a (has input Polr2a) PMID:22509028; ISO
- Hnrnpu (heterogeneous nuclear ribonucleoprotein U): enables, IDA PMID:21235343
- Pcif1 (phosphorylated CTD interacting factor 1): enables, IEA; ISS; ISO
- Rprd1a (regulation of nuclear pre-mRNA domain containing 1A): enables, IEA
- Rprd1b (regulation of nuclear pre-mRNA domain containing 1B): enables, IEA
- Rprd2 (regulation of nuclear pre-mRNA domain containing 2): enables, IEA
- Scaf1 (SR-related CTD-associated factor 1): enables, IBA; IEA; ISO

Further genes annotated to more specific terms (4):
- Leo1 (Leo1, Paf1/RNA polymerase II complex component)
- Rtf1 (RTF1, Paf1/RNA polymerase II complex component)
- Scaf4 (SR-related CTD-associated factor 4)
- Scaf8 (SR-related CTD-associated factor 8)

GO term: RNA polymerase II C-terminal domain binding
Binding to the C-terminal domain (CTD) of the largest subunit of RNA polymerase II. The CTD is comprised of repeats of a heptapeptide with the consensus sequence YSPTSPS. The number of repeats varies with the species and a minimum number of repeats is required for RNAP II function.
Identifier: GO:0099122
Synonyms: RNAP II C-terminal binding
Parent terms: is a RNA polymerase II complex binding
Child terms with annotated genes: RNA polymerase II C-terminal domain phosphoserine binding (5)
